# CDKL2

Organism: Homo sapiens
Source: miEAA, NPInter mature

microRNAs (24):
- hsa-miR-384
- hsa-miR-4297
- hsa-miR-570-3p
- hsa-miR-1248
- hsa-miR-449c-3p
- hsa-miR-141-3p
- hsa-miR-1252-5p
- hsa-miR-30d-3p
- hsa-miR-302b-3p
- hsa-miR-223-3p
- hsa-miR-23b-3p
- hsa-miR-877-3p
- hsa-miR-494-3p
- hsa-miR-218-2-3p
- hsa-miR-7-2-3p
- hsa-miR-3142
- hsa-miR-23a-3p
- hsa-miR-7-1-3p
- hsa-miR-1264
- hsa-miR-34b-3p
- hsa-miR-30e-3p
- hsa-miR-511-5p
- hsa-miR-130a-3p
- hsa-miR-30a-3p
